Medulla, sensory related
Mus musculus (genes given as human orthologs), Harmonizome dataset Allen Brain Atlas Adult Mouse Brain Tissue Gene Expression Profiles

Set type: tissue
Association: gene-tissue associations by differential expression of gene across tissues
Measurement: gene expression by in situ hybridization

High expression (81):
ZKSCAN2, SART1, CST9L, SYNE4, NAT9, MDGA2, GATA3, PTGFR, PAX8, GEN1, CDKN2AIP, CORO6, PTGER4, PLCD4, EPS8L1, TLR7, STPG3, MYO1A, RANBP10, HOXB5, DUSP28, ASXL2, VARS2, TERF2IP, EVPL,
NAT10, TGFBRAP1, PCDHB2, NOL8, MISP, TCAF2, FAF1, BACC1, KCNJ13, POLM, FBLN7, ING5, ANKRD13C, GP2, KCNQ4, NEK4, SCRT1, TRIM37, STAC2, EAF1, CAMKMT, ADGRG3, LOC100129361, KRT81, DDA1,
CEP70, CHRNB1, PHOX2B, DAZ2, HIGD1A, POLD3, CDH3, BEST2, HOXA5, CFAP263, IL6, TRNAU1AP, ABTB1, TEKT5, AP1M1, TNS4, CTR9, THG1L, NDUFA12, LYSMD2, ECI2, HMGXB4, GSC, RILP, MTUS2,
SIGLEC1, INTS6L, INHBB, TBCB, C5AR1, LRIG2

Low expression (125):
TSGA13, FBXW4, GPR55, SPINK1, ADGRG6, KISS1, OTOS, ZNF286A, CFI, SLCO4C1, EHF, TNFSF18, ZIC4, LYG2, CIDEA, FREY1, MN1, CHSY1, HSD17B6, TMEM200A, PRSS45P, VGLL2, KRTAP15-1, FOXA3, PTGER2,
LOC100505767, UGT2A2, SLC10A2, PXK, LCT, GTF2A1, NR2F2, DRD1, TPGS2, FTMT, CPXM2, CGA, PIERCE2, RNASE2, MIS12, CORT, SH3YL1, VPS51, SLC25A43, CCNYL1, ZDHHC12, FAM229B, TMEM40, MZF1, KEL,
P4HA1, CIAO2A, BAIAP2L2, RHBG, FOXN2, CRYL1, BORCS5, STXBP2, SUCO, NR0B1, DDB2, LARS2, IGBP1, RNASE13, CHMP6, DPP4, YDJC, SNTG2, CSF3R, SERPINB2, CCDC125, SMAD9, OVGP1, CST6, SH3GL3,
ZNF407, DMRTA1, PRC1, FABP1, ENTPD8, INAVA, ADH4, OPN1LW, CDPF1, RNASE10, GJB4, DPPA2, TBC1D13, DSG4, OR11H6, CERCAM, MYH13, TMEM179B, DCLRE1B, MTTP, PYGL, FLT3LG, NXPE4, PEX2, SRPK3,
GABRR1, GRPEL2, CNPY4, ATG13, CLEC7A, MED11, RNASE9, BTN2A2, OR4E2, PIANP, SLC9A2, WNT2, PRKG2, RUNX2, PTK2, NR5A1, RBM12B, UPF3B, CHMP1B, PKP4, BICDL2, CAV3, DPY19L2, SYDE2, CENPM
